# chromosome loss during mitotic chromosome segregation

Organism: Schizosaccharomyces pombe
Source: PomBase single-locus phenotype annotations

A chromosome segregation phenotype observed in the vegetative growth phase of the life cycle in which one or more chromosome or minichromosome is not correctly segregated to either daughter cells during mitosis.

Genes whose perturbation gives this phenotype (14):
- kms2 (protein Kms2): kms2+ (wild_type, Knockdown, microscopy) PMID:24963130
- csi1 (protein Csi1): csi1delta (deletion, microscopy) PMID:23166349
- zfs1 (zinc finger protein): zfs1delta (deletion, microscopy) PMID:10462526
- ams2 (GATA-type transcription factor Ams2): ams2+ (wild_type, Overexpression, reporter gene assay) PMID:20230746
- dfp1 (Hsk1-Dfp1 kinase complex regulatory subunit Dfp1): dfp1+ (wild_type, Overexpression, Other) PMID:18799612
- alm1 (nucleoporin Alm1): alm1delta (deletion, microscopy) PMID:28974540
- rna14 (cleavage and polyadenylation specificity factor complex subunit Rna14): rna14-A394E (amino_acid_mutation, Not assayed or wild type, reporter gene assay) PMID:30076928
- mst1 (histone acetyltransferase, KAT5 family Mst1): mst1-L271P (amino_acid_mutation, Not assayed or wild type, microscopy) PMID:19915592
- pof3 (F-box protein Pof3): pof3delta (deletion, reporter gene assay) PMID:11809834
- pht1 (histone H2A.Z-like protein Pht1): pht1-4KQ (amino_acid_mutation, Not assayed or wild type, microscopy) PMID:19915592; pht1delta (deletion, microscopy) PMID:19915592; pht1-deltaN (other, Not assayed or wild type, microscopy) PMID:19915592; 1 more
- msc1 (Swr1 complex histone demethylase subunit Msc1): msc1delta (deletion, microscopy) PMID:19915592
- swr1 (Swr1 complex histone chaperone module subunit, SNF2 family ATP-dependent chromatin remodeller Swr1): swr1delta (deletion, microscopy) PMID:19915592
- cdc24 (DNA replication protein Cdc24): cdc24-G1 (nucleotide_mutation, Not assayed or wild type, Other) PMID:9649516
- cnp1 (centromere-specific histone H3 CENP-A): cnp1-halftail (partial_amino_acid_deletion, Not assayed or wild type, Plasmid maintenance assay) PMID:25619765; cnp1-halftail (partial_amino_acid_deletion, Not assayed or wild type, microscopy) PMID:25619765

Identifier: FYPO:0000227
Synonyms: chromosome loss during mitotic sister chromatid segregation; chromosome loss during segregation during vegetative growth; chromosome segregation defects, chromosome loss
Parent terms: is a abnormal mitotic sister chromatid segregation
